Organism: Rattus norvegicus
Source: Alliance of Genome Resources disease annotations
Evidence codes: IEA electronic annotation

Associated genes (2):
- Osgep (O-sialoglycoprotein endopeptidase): implicated via orthology, IEA based on KAE1 (Sce)
- Egf (epidermal growth factor): implicated via orthology, IEA based on EGF (Hsa)

Further genes annotated to more specific terms (6):
- Fxyd2 (FXYD domain-containing ion transport regulator 2)
- Rragd (Ras-related GTP binding D)
- Cnnm2 (cyclin and CBS domain divalent metal cation transport mediator 2)
- Cldn16 (claudin 16)
- Cldn19 (claudin 19)
- Trpm6 (transient receptor potential cation channel, subfamily M, member 6)

Disease: primary hypomagnesemia
A metal metabolism disorder characterized by very low serum magnesium levels often with secondary hypocalcemia with onset typically in the first months of life.
Identifier: DOID:0060879
Synonyms: familial hypomagnesemia with hypercalciuria and nephrocalcinosis; HOMG; magnesium deficiencies; magnesium deficiency; primary familial hypomagnesemia
Parent terms: is a nutritional deficiency disease; is a metal metabolism disorder
Child terms with annotated genes: renal hypomagnesemia 3 (1); renal hypomagnesemia 5 with ocular involvement (1); renal hypomagnesemia 4 (1); intestinal hypomagnesemia 1 (1); renal hypomagnesemia 6 (1); renal hypomagnesemia 2 (1); renal hypomagnesemia 7, with or without dilated cardiomyopathy (1)
